Set: phagosome maturation involved in apoptotic cell clearance (GO:0090386)
Species: Caenorhabditis elegans
Database: WormEnrichr library GO Biological Process AutoRIF Predicted zscore
Set type: genes predicted for the term from their co-expression with genes already linked to it

Genes (200):
nhr-49 ags-3 T26C12.3 cbp-1 cst-1 klc-2 miz-1 zag-1 Y97E10C.1 ndrr-2 Y54G2A.26 Y97E10AR.1 rig-1 daf-3 csk-1 bltp-3B R04E5.8 sup-12 unc-84 ldb-1 C18B2.4 pmk-3 F20D1.3 pkn-1 C24A8.6
adm-2 spc-1 nhl-3 fmil-1 unc-73 F33G12.6 ptp-3 nhr-32 cls-3 nhr-20 mig-2 fbxc-51 skr-19 B0546.4 M02E1.1 Y39G10AR.11 dsh-1 lgl-1 bath-44 pha-4 zip-2 vps-32.1 efn-4 K09F6.9 rab-14
dpy-21 gid-2 nhr-6 sma-9 ogt-1 F47B8.2 hlh-30 sup-26 snx-27 W03G11.4 C14A11.9 cit-1.2 Y43F8C.3 B0228.6 scd-1 drap-1 hif-1 F38B7.3 nhr-4 atg-2 madd-2 ubc-8 F28C1.3 ain-2 F53C3.6
M03C11.1 gpb-1 B0507.2 pqn-53 nhr-84 F36D4.5 myrf-2 ZC443.3 memo-1 egl-27 daf-1 tam-1 ipla-2 let-526 F53A2.9 pxd-1 praf-3 cnt-2 scrm-1 lin-59 F18H3.4 olrn-1 T24B8.3 dct-1 ceh-20
ksr-1 gmeb-1 ceh-58 daf-5 kpc-1 ddr-2 vhp-1 magi-1 F53C11.5 nlr-1 toe-4 F58D5.5 dpy-27 sqst-1 tmem-184 K09F5.6 lgg-2 nsy-1 ttyh-1 dcp-66 F46H5.4 R03G5.6 let-60 dlg-1 F08G2.4
tmyb-1 sli-1 sup-37 M163.1 unc-51 sek-1 egl-10 sax-1 mbk-2 F26F12.3 T28B8.1 siah-1 ztf-13 syx-2 nosr-1 gsp-2 gei-4 soem-1 F54B11.5 gpcp-1 cdc-14 mig-10 unc-2 nipi-3 swan-2
alr-1 apa-2 C33A11.2 arrd-4 dip-2 mfb-1 frm-7 rab-8 rrf-2 fkh-7 lsy-22 F40B5.2 F54C8.6 toca-1 pis-1 F07H5.5 Y44A6C.1 C29H12.6 clp-4 atf-7 zfp-1 unc-34 vab-15 T28B11.1 C18B12.4
K10C3.4 inso-1 skr-21 coh-1 C01G6.4 pmk-2 hda-4 tli-1 F46C8.3 F53C3.5 F59C12.3 rho-1 F20C5.6 F57G12.1 M01H9.3 atg-18 hpk-1 cam-1 nhr-46 epn-1 xpo-1 F25F8.1 unc-108 mig-38 tbc-1
